Transcription factor: SETBP1 (SET binding protein 1)
Species: Homo sapiens
Database: ChEA3 tissue library, adipose
Content: genes co-expressed with the factor in samples of this tissue

Co-expressed genes (300):
ZNF37A, ARHGAP32, ANKRD36, TCP11L2, MAP3K4, DENND5B, ARMCX4, TSC1, WDR7, TUBGCP4, KATNAL1, LDLRAD4, TBCK, NEMP2, TPK1, ZNF254, COG5, ZNF594, PBRM1, APAF1, MBOAT1, PLPP2, WAPL, FNBP1, TRANK1,
TMEM68, ANKRD45, ARID1B, BRDT, CLN5, ANKHD1, RPL29P33, RP11-603B24.1, C12orf56, CD200R1, TPT1P9, SAMD14, KCNA2, RBM14, GTF2H2C, PRKAG2, ZKSCAN2, PRICKLE3, ANKFY1, MORC3, HPGDS, MARCKSL1P2, RPP38, SPPL3, CTD-2026D20.3,
MAST4, CABLES2, LRRN1, GSG1L, IQCE, NDEL1, BCL10, RPUSD4, PBX1, ANKRD36C, AMZ2P1, SNX13, KIAA0232, STAMBPL1, GTF2A1, SERTAD3, MIER2, AFF1, DMGDH, GAN, RNGTT, N4BP1, ZFX, RO60, L3MBTL2,
SOX11, MPPE1, USP34, LPP, GFOD1, PLEKHG2, RASGRP3, D2HGDH, NFIB, CCDC93, UBR4, DENND3, RSPRY1, PDGFRL, SKIC2, VRK2, GGPS1, B9D2, SH3BP2, KMT2C, TPTEP1, CAMKK2, EPS15, MACF1, AC006509.7,
CLK4, NUFIP2, KMT2A, MPV17L, ASH1L, HOXB4, SHANK1, MYCBP2, HERC4, KANSL1, EGLN1, ERVW-1, MOB3A, BACE1, ZNF471, BAZ2B, SMG1, MAML2, MDM4, RP11-274B21.1, PRRC2B, HECTD4, TLN2, ZNF264, WNK1,
NIPBL, ANKRD36B, EP300, ALMS1, CCDC30, FLRT2, UTRN, AGO3, MBD5, COQ5, SHPRH, NF1, POU2F1, CCDC144A, VPS13D, USF3, FBXO15, SPEN, RUNX1T1, PLEKHA5, FCRL5, CFAP69, ZFHX3, ADAM32, BLTP1,
BOD1L1, BRD10, CHD9, ZNF292, MED13L, CCDC169, PEAK1, UBN2, TIGD1, NBPF19, EIF3A, MAGI2, EFHC1, CHST3, GOLGB1, RP11-124L9.2, SLFN12L, AKAP9, TUT4, STXBP5, IRS2, CAPS2, SYNE2, NPIPB4, LYST,
LSM10, RP11-646I6.3, KAT6B, VPS13B, PCDHB13, DDHD1, KAT6A, NFAT5, CCDC171, RP1-76C18.1, GATAD2B, ATF7IP, BPTF, CREBBP, KMT2E, LHFPL5, ZNF407, NOTCH2NLA, B4GALNT2, IGF2R, ABCA6, CTD-2554C21.2, CHD6, CHP2, INO80D,
RP11-536C10.3, CFLAR, CCSER1, SOX5, PCM1, NFIA, IGFL4, SZT2, ARHGAP26, PRRC2C, ACSM2A, RDH16, GALR1, PHF3, POTEC, HIVEP1, TCAF2, BDP1, AKR1B15, PARD3B, TPH2, CDC42BPA, RNF213, NRDE2, RP11-386I23.1,
RP11-484L7.2, DMD, PHC3, RP11-15J10.8, ADGB, ZFHX4, DIP2C-AS1, XRN1, NOL3, STARD9, FBXL20, FBXL2, SESTD1, CPLANE1, ZNF814, VPS13C, XRCC2, DIAPH2, HERC1, ZC3H6, UBQLN3, AHNAK, ANKRD20A19P, FAT4, PPP1R12B,
KIF1B, RP11-454F8.2, KCNV1, MAK, FAM106A, GADL1, TTC34, RBM28, ZNF141, FGF13, NOPCHAP1, YBX1P3, GAB1, C4BPB, ABI2, PRDM2, TRAPPC3L, CTCFL, RP11-749H20.3, CCDC144BP, WDFY2, ZNF91, PCDH9, WDFY3, CLASP1,
ALG11, BRWD3, CFL1P1, SPATA31G1, PLXNA4, PATE4, USP24, OPRM1, SETD5, ELK4, CH17-472G23.4, EPPIN, RP11-9J18.1, C4orf17, AC008072.1, RREB1, SPATA6L, YLPM1, JMJD1C, REL, NHSL2, SMAD2, ERC1, SPDYE16, KPNA3
